vegfr3
Homo sapiens, Harmonizome dataset GeneRIF Biological Term Annotations

Set type: biological term
Association: gene-biological term associations from literature-supported statements describing functions of genes
Measurement: association by literature curation

Genes (59):
HIF1A, FOXC2, IL4, FGF2, KDR, DAB2IP, RELA, RET, CD44, LGALS3, CXCL12, LYVE1, NOTCH1, EGFR, SP1, ANGPT2, CAV1, IFNG, LGALS1, GLI1, CNTN1, ITGB1, NFKB1, ID2, ETS1,
PDGFB, WNT5A, JAK2, ITGA5, MMP9, ADAMTS1, VEGFA, MIR1236, MTOR, SHH, CEACAM1, PECAM1, VEGFC, TNF, PROX1, BMI1, MYC, FLT4, ANGPT1, NRP2, PDGFRB, CEBPD, CXCR4, SP3, ITGA3,
PROM1, VEGFD, ABCG2, EDN1, FLT1, EDNRB, TEK, CCR7, COL18A1
